# Myf5 (myogenic factor 5) (part 2 of 3)

Organism: Mus musculus
Source: UniBind robust binding sites
Method: ChIP-seq peaks with a well-placed motif match, within 1000 bases of a transcription start site; from most of the collection's experiments

Genes with a site, most supported first, continued:
Puf60, ENSMUSG00000115332, Nrbp2, Plec, ENSMUSG00000088128, Parp10, Exosc4, Gpaa1, Sharpin, Maf1, Hgh1, Dgat1, Fbxl6, Slc52a2, Adck5, Tonsl, Kifc2, Lrrc14, Recql4, Lrrc24, Arhgap39, Zfp251, Commd5, 1110038F14Rik, Mb,
Apol7a, Apol10b, Apol9b, Gm49410, Myh9, Gm22107, Eif3d, Ift27, Gm49694, Pvalb, Mfng, ENSMUSG00000097085, ENSMUSG00000084864, Pdxp, Gcat, Pick1, Gm49486, Maff, Tmem184b, Kdelr3, Gm49520, Dnal4, Apobec3, Pdgfb, Snord83b,
Syngr1, Tab1, Mief1, Atf4, Grap2, Mir6957, Adsl, Sgsm3, St13, Rangap1, Tef, Gm17597, Gm49476, Polr3h, Csdc2, Pmm1, Ccdc134, Srebf2, Cenpm, Smim45, Smdt1, Gm20324, Gm29019, Rrp7a, Cyb5r3,
Pacsin2, Bik, Tspo, ENSMUSG00000116041, Gm49513, Prr5, Nup50, 5031439G07Rik, Fbln1, Cdpf1, Trmu, Gm49548, Gm22818, Zbed4, Creld2, Alg12, Pim3, Trabd, 1810021B22Rik, Selenoo, Hdac10, Plxnb2, Dennd6b, Sco2, Chkb,
ENSMUSG00000079242, Gm44502, Rabl2, Prickle1, Twf1, Gm49169, Ano6, 4833422M21Rik, Rapgef3, Hdac7, Tmem106c, Senp1, ENSMUSG00000097150, Asb8, Snora2b, Cacnb3, Fkbp11, Arf3, Lmbr1l, Tuba1b, Tuba1c, Prph, Prpf40b, ENSMUSG00000090500, Gm18890,
Gm49495, Gm20564, Larp4, ENSMUSG00000100084, Dip2b, ENSMUSG00000116311, Atf1, Tmt1a, Higd1c, Gm5475, Letmd1, ENSMUSG00000097827, Pou6f1, 1110013H19Rik, Dazap2, ENSMUSG00000097093, Galnt6, Slc4a8, AU021063, Krt80, Mir1941, Tns2, Igfbp6, Zfp740, Espl1,
Gm49479, Gm24128, Prr13, Pcbp2, Npff, Gm4544, Calcoco1, Cbx5, Hnrnpa1, Copz1, Gm49482, Zfp263, Naa60, Gm20695, ENSMUSG00000005983, Ift38, ENSMUSG00000103481, Adcy9, Srl, Tfap4, Coro7, Cdip1, Nudt16l1, Gm16861, Rogdi,
Glyr1, Ubn1, Gm23483, Alg1, Mettl22, Carhsp1, Hapstr1, Tvp23a, ENSMUSG00000087384, Socs1, Prm1, Snn, Zc3h7a, Snx29, ENSMUSG00000085732, Cpped1, Ercc4, Gm33155, Parn, Bfar, Pphln1-ps1, Nde1, Marf1, Cep20, Snai2,
Prkdc, Mcm4, Gm18334, Pkp2, Yars2, Dnm1l, Fgd4, Gm49595, Mapk1, ENSMUSG00000084792, Sdf2l1, Rimbp3, Tmem191, Crkl, Lztr1, P2rx6, Lrrc74b, Slc7a4, ENSMUSG00000116936, Dgcr2, Gm20518, Ccdc188, Zdhhc8, Ranbp1, Trmt2a,
Dgcr8, Tango2, Arvcf, Gnb1l, Rtl10, Cdc45, Ufd1, Hira, Mrpl40, Dvl3, Gm16618, Abcf3, Gm15760, Mir1224, Alg3, Eef1akmt4, Eef1ece2, Camk2n2, Chrd, Gm46544, ENSMUSG00000116922, Ephb3, Mir7680, Vps8, Map3k13,
1300002E11Rik, Gm49607, Tmem41a, Etv5, Eif4a2, Rfc4, ENSMUSG00000116733, Gm49514, Masp1, Rtp4, Gm45338, Lpp, A230028O05Rik, AU015336, P3h2, Il1rap, Ccdc50, Gm26569, ENSMUSG00000084444, ENSMUSG00000101888, Atp13a3, Gm49679, ENSMUSG00000116617, Apod, Bdh1,
Gm15743, Gm46560, Gm536, Meltf, Pigz, Gm49731, Ncbp2, Ncbp2as2, Senp5, Pak2, Gm25848, Tfrc, Tnk2, Tnk2os, Muc20, Rubcn, Fyttd1, Lmln, Osbpl11, Slc12a8, Heg1, Itgb5, Sec22a, Pdia5, Slc49a4,
Hspbap1, Dtx3l, Iqcb1, Eaf2, Golgb1, Gm49599, Rabl3, Gtf2e1, Gsk3b, Pla1a, B4galt4, Igsf11, Mir6540, 4932412D23Rik, Tigit, Naa50, Atp6v1a, Usf3, Ccdc80, Atg3, Slc35a5, Btla, Tmprss7, Abhd10, Phldb2,
Gm15640, Plcxd2, Gm6912, ENSMUSG00000088083, Cd47, Mir6363, 1700116B05Rik, Cblb, Alcam, Gm49634, Zpld1, Nxpe3, Cep97, ENSMUSG00000102101, Tmem45a, Gm15839, Tbc1d23, Cmss1, Col8a1, Ftdc1, Cpox, Riox2, Zfp654, Cggbp1, Gm5221,
Vgll3, Cadm2, Gbe1, 4931420L22Rik, Robo2, Mir99ahg, Gm49590, Jam2, Gm49226, App, Adamts1, Map3k7cl, ENSMUSG00000116885, Tiam1, Sod1, Scaf4, Gm49708, Gm49709, Cfap298, ENSMUSG00000116607, ENSMUSG00000087354, Ifnar2, Il10rb, ENSMUSG00000116782, Dnajc28,
Itsn1, Atp5po, ENSMUSG00000087190, Smim11, Rcan1, ENSMUSG00000097139, Runx1, Cbr3, Morc3, ENSMUSG00000116927, Gm48984, Hlcs, ENSMUSG00000116589, Gm41505, 1600002D24Rik, Hmgn1, Lca5l, Sh3bgr, Mx1, ENSMUSG00000088269, Mx2, A630089N07Rik, Scaf8, Gm21926, Tiam2,
Tfb1m, 1700102H20Rik, Arid1b, Gm8376, Tulp4, ENSMUSG00000058542, Tmem181a, Ezr, Rsph3b, Gm49719, ENSMUSG00000023809, Rsph3a, Gm1604a, Sft2d1, 4930506C21Rik, Gm49987, ENSMUSG00000116860, Pde10a, Gm49809, Gm16168, Prkn, Pacrg, Gm24794, Airn, Gm49959,
Mrgprh, Mrpl18, Tcp1, Gm24867, Afdn, Gm49121, Gm34567, Wdr27, 1600012H06Rik, Gm5091, ENSMUSG00000116851, Prdm9, Lix1, Lnpep, Mir125a, Spaca6, ENSMUSG00000092799, Ppp2r1a, Gm49761, Zfp54, Zfp51, Gm49691, Zfp53, Gm50433, Zfp948,
Zfp820, Zfp945, Zfp40, Zfp13, Kremen2, Prss33, ENSMUSG00000098964, Amdhd2, Atp6v0c, Tbc1d24, Pkd1, Tsc2, Nthl1, Nherf2, Tbl3, Ndufb10, Rpl3l, Hagh, Fahd1, Nme3, Mapk8ip3, Cramp1, Telo2, Mir3547, Prss28,
ENSMUSG00000117437, Cerox1, Msln, Antkmt, Jmjd8, Stub1, Rhot2, Mcrip2, Mettl26, Pigq, Nhlrc4, Capn15, 1700022N22Rik, Decr2, Mrpl28, Arhgdig, Dusp1, Gm20468, Phf1, ENSMUSG00000118147, Cuta, Ggnbp1, Bak1, Itpr3os, Gm50316,
Ip6k3, Hmga1, Gm49774, Nudt3, Gm49741, Ilrun, Snrpc, Taf11, Anks1, ENSMUSG00000085846, Gm49802, Zfp523, Def6, ENSMUSG00000002250, Srpk1, Brpf3, ENSMUSG00000087693, Gm23887, ENSMUSG00000117007, Cdkn1a, Rab44, BC004004, Pi16, Mtch1, Gm36199,
ENSMUSG00000117575, Gm26885, Gm50017, Gm50249, ENSMUSG00000013562, U2af1, Gm49999, Sik1, Gm17572, Gm26549, Wiz, Cyp4f17, Zfp870, Cyp4f13, Zfp952, Zfp563, Zfp81, Zfp101, Adamts10, Marchf2, ENSMUSG00000092602, Gm19412, B3galt4, Rps18, Vps52,
ENSMUSG00000092512, AA388235, H2-K1, H2-Aa, Ppt2, Gm20460, Fkbpl, Gm20461, Zbtb12, Ehmt2, Neu1, Lsm2, ENSMUSG00000073415, Vars1, Sapcd1, Clic1, Ddah2, D17H6S53E, Gm20522, Atp6v1g2, Nfkbil1, Ddx39b, Gm22589, Mir6975, Ddr1,
ENSMUSG00000086867, Ier3, Tubb5, Nrm, Ppp1r18, Dhx16, 2310061I04Rik, Gm16279, Atat1, Abcf1, Gm20508, ENSMUSG00000092368, H2-T24, Gm20530, ENSMUSG00000092240, ENSMUSG00000092612, Gm29402, ENSMUSG00000092317, Rpp21, Trim39, Trim26, Polr1has, Polr1h, ENSMUSG00000090556, ENSMUSG00000092556,
Or14q1-ps1, Adgrf2, Cd2ap, Tnfrsf21, Rcan2, Enpp4, Runx2, ENSMUSG00000096425, Cdc5l, B230354K17Rik, Nfkbie, Slc35b2, Hsp90ab1, Gm17080, Slc29a1, Mymx, Mrpl14, Tmem63b, Vegfa, Lrrc73, Slc22a7, Ttbk1, Mir6976, Srf, Ptk7,
Ppp2r5d, Bicral, Tbcc, ENSMUSG00000089208, Ccnd3, Tfeb, Foxp4, 1700122O11Rik, Mocs1, Gm20540, Satb1, Rab5a, Kat2b, Sgo1, Zfp119a, Zfp119b, Stap2, Mpnd, Dpp9, Plin3, Uhrf1, Kdm4b, Safb2, Safb, Ndufa11,
Vmac, Nrtn, Dus3l, Clpp, Slc25a23, Gpr108, Trip10, Gm49862, Pja2, Mir6420, AU016765, Dreh, Gm18138, Tmem232, Ralbp1, Twsg1, Ankrd12, Washc1, Ddx11, Gm49938, Ptprm, Gm36201, Lrrc30, Zbtb14, ENSMUSG00000117069,
ENSMUSG00000073374, ENSMUSG00000097282, Tgif1, Gm41611, Myl12b, Myl12a, Gm49909, ENSMUSG00000117315, Lpin2, Mettl4-ps1, Spdyaos, Wdr43, ENSMUSG00000117637, Ypel5, Gm25406, Dpy30, Yipf4, Ltbp1, Rasgrp3, Fam98a, Cebpzos, Cebpz, Ndufaf7, Qpct, Cdc42ep3,
Gm33055, ENSMUSG00000117394, Gm37555, Gm49985, Srsf7, Ttc39d, Dhx57, Morn2, Sos1, Rpl21-ps7, Cox7a2l, Mta3, ENSMUSG00000117564, ENSMUSG00000117431, Plekhh2, ENSMUSG00000117628, Rhoq, Socs5, ENSMUSG00000095035, C330024C12Rik, Mcfd2, Ttc7, 4833418N02Rik, ENSMUSG00000117414, Foxn2,
Ston1, Crem, Mtpap, Gm50024, Jcad, Gm10556, Svil, Zfp438, Zeb1, ENSMUSG00000103138, ENSMUSG00000063087, ENSMUSG00000117548, Arhgap12, Kif5b, ENSMUSG00000117519, Rab18, Mpp7, Gm37148, Gm7523, Ccny, Gm23350, Rock1, Greb1l, Esco1, Abhd3,
4930563E18Rik, Gm25116, Mir1b, Rbbp8, Gm50069, Cables1, Mir1901, ENSMUSG00000097440, Riok3, Rmc1, Cabyr, Osbpl1a, Gm49970, ENSMUSG00000117536, Gm29992, Gm50097, Ss18, Trappc8, Rnf138, Garem1, Nol4, Gm7788, Dtna, Mapre2, ENSMUSG00000086287,
Zfp397, Zfp35, Gm18085, Ammecr1l, Wdr33, Sft2d3, Lims2, Ercc3, Epb41l4a, Pkd2l2, Fam13b, Cdc23, Fam53c, Etf1, Lrrtm2, Sil1, Gm50149, Snora74a, ENSMUSG00000104863, Gm36989, Prob1, Ecscr, ENSMUSG00000091842, Ube2d2a, Cystm1,
Tmco6, Wdr55, Gm19035, Pcdhgc4, Fchsd1, ENSMUSG00000118056, Ndfip1, ENSMUSG00000083766, Arhgap26, Gm15334, Nr3c1, Gm50395, Mcc, A930012L18Rik, Kcnn2, ENSMUSG00000046487, Fem1c, Arl14epl, Sema6a, Dmxl1, Lox, Gm24514, Lmnb1, C330018D20Rik, Megf10,
Gm19500, Ctxn3, 2210409D07Rik, Slc12a2, Myoz3, Synpo, Ndst1, Rps14, Camk2a, Csf1r, Gm26403, Slc26a2, ENSMUSG00000093026, Mir378a, Gm37774, Adrb2, Gm9949, Napg, Gm50104, ENSMUSG00000084642, Fech, Nars1, Gm50354, Gm50353, Nedd4l,
ENSMUSG00000118163, Malt1, Sec11c, Gm50119, Mppe1, Impa2, Cidea, B430212C06Rik, Tubb6, Seh1l, Gm26910, Cep192, 4930549G23Rik, Mir7219, Mir6356, Tcf4, Poli, Mbd2, Elac1, Mro, Cxxc1, Lipg, Rpl17, Gm23301, Gm26202,
Snord58b, Dym, Smad7, Ctif, ENSMUSG00000118311, Katnal2, Ark2n, ENSMUSG00000056682, A330094K24Rik, Siglec15, ENSMUSG00000090451, Slc66a2, Ctdp1, Gm41790, Atp9b, Gm50347, 4930592I03Rik, Gm52988, Gm37216, ENSMUSG00000088070, Fbxo15, Socs6, ENSMUSG00000109923, Cpt1a, Kmt5b,
Tcirg1, Ndufs8, Aldh3b1, Aldh3b3, Aldh3b2, ENSMUSG00000024869, Gm16312, Nudt8, 4833408A19Rik, Gstp1, Cdk2ap2, Pitpnm1, Aip, Tmem134, Coro1b, Rps6kb2, ENSMUSG00000097233, Carns1, Tbc1d10c, Ppp1ca, Gm50230, Clcf1, Pold4, 2010003K11Rik, Pcx,
Lrfn4, Dpp3, B4gat1, Gm50388, Cd248, Catsper1, Cst6, Drap1, AI837181, Fosl1, Ccdc85b, Mus81, ENSMUSG00000117966, Snx32, Ap5b1, Rnaseh2c, Rela, Sipa1, Map3k11, Pcnx3, Gm50315, Fam89b, Ltbp3, Malat1, ENSMUSG00000098462,
Gm37376, Tigd3, Cdc42ep2, Pola2, Capn1, Syvn1, Mrpl49, Fau, Znhit2, Tm7sf2, Vps51, Cdca5, Zfpl1, Snx15, Ehd1, Gm14963, Cdc42bpg, Gm50198, Men1, Sf1, Mir5046, Gm53015, Ppp1r14b, Fkbp2, Dnajc4,
Nudt22, Trpt1, Mark2, ENSMUSG00000095690, Gm18842, Zfta, Rtn3, Plaat3, Taf6l, Ubxn1, Uqcc3, B3gat3, Ahnak, Gm50321, Incenp, ENSMUSG00000118100, Gm50324, Gm50346, Fth1, Rab3il1, ENSMUSG00000064032, Dagla, Lrrc10b, Tmem216, Tmem109,
Prpf19, Ms4a10, Ms4a18, Ms4a6c, Ms4a6b, ENSMUSG00000100529, Mrpl16, Stx3, Or10q3, Patl1, Osbp, Dtx4, Fam111a, Zfp91, Lpxn, Gm44505, Tle4, Psat1, Gna14, Carnmt1, Anxa1, C730002L08Rik, ENSMUSG00000053279, Gm52981, Gm3443,
Cemip2, 2410080I02Rik, Klf9, Mir1192, Mamdc2, Apba1, Tjp2, Pabir1, Zng1, Smarca2, Vldlr, Plpp6, Spata6l, Ak3, Rcl1, Insl6, Ranbp6, Sgms1, ENSMUSG00000118329, Minpp1, Gm54639, Pten, Stambpl1, Acta2, ENSMUSG00000098670,
Ch25h, Gm26902, Ifit3b, Pank1, Mir1950, A830019P07Rik, Ankrd1, Hectd2, Fgfbp3, Btaf1, Marchf5, Cpeb3, Exoc6, ENSMUSG00000069554, Fra10ac1, Pdlim1, Sorbs1, Tctn3, Entpd1, Gm16027, Arhgap19, Gm23113, Mms19, Ankrd2, R3hcc1l,
Hps1, Gm16244, Got1, Slc25a28, BC037704, Cutc, Cox15, Dnmbp, Chuk, Bloc1s2, Scd4, Slf2, 4930414N06Rik, Mrpl43, Twnk, Lzts2, Pdzd7, Sfxn3, Kazald1, ENSMUSG00000100417, Poll, Dpcd, Npm3, Gm15491, Kcnip2,
Ldb1, Nfkb2, 4833438C02Rik, Fbxl15, Actr1a, Sufu, Borcs7, Cnnm2, Calhm2, Calhm1, Gm50339, Gm26085, Sfr1, Gsto2, Cfap58, Xpnpep1, Add3, Dusp5, Gm50394, Rbm20, Gm16298, Gpam, ENSMUSG00000118099, Acsl5, Tcf7l2,
Gm17197, Dclre1a, Nhlrc2, Ablim1, Trub1, Atrnl1, Gm50185, Hspa12a, ENSMUSG00000110210, Emx2, Emx2os, Cacul1, Nanos1, Eif3a, Prdx3, Grk5, Zfp950, Acbd7, Dclre1c, Gm13181, Fam107b, ENSMUSG00000087355, Frmd4a, Prpf18, Nudt5,
Cdc123, Sec61a2, ENSMUSG00000085818, Proser2, A230108P19Rik, Usp6nl, Gm38386, Celf2, Gata3, Taf3, ENSMUSG00000103570, Gm13293, Pfkfb3, Gm37975, Il15ra, Gm37565, C1ql3, Rsu1, Gm13270, Cacnb2, ENSMUSG00000075525, ENSMUSG00000104106, Arl5b, Nsun6, Plxdc2,
Skida1, Dnajc1, Commd3, Spag6, 4930426L09Rik, Pip4k2a, 4921504E06Rik, Otud1, Gm13346, Arhgap21, Gm13375, Enkur, Thnsl1, Gm13357, Abi1, Acbd5, Yme1l1, Mastl, Arrdc1, Zmynd19, Dph7, Pnpla7, Mrpl41, Gm24875, Gm53031,
Tor4a, Tubb4b, Lrrc26, Dpp7, Uap1l1, Npdc1, Paxx, Ptgds, ENSMUSG00000083043, Edf1, Ajm1, Rabl6, Kcnt1, Ubac1, Tmem250, ENSMUSG00000085545, Dnlz, ENSMUSG00000086779, Inpp5e, Egfl7, Mir126a, Mir126b, Dipk1b, Surf6, Adamts13,
Cacfd1, Slc2a6, Mymk, Adamtsl2, Sardhos, Brd3, Gm25541, Gm13421, Col5a1, Ralgds, Tsc1, Gm13385, Ttf1, Med27, ENSMUSG00000048316, ENSMUSG00000088348, Gle1, Sptan1, Pkn3, Zdhhc12, Tbc1d13, Endog, Kyat1, ENSMUSG00000099041, Phyhd1,
Sh3glb2, Miga2, Crat, Ptpa, Ier5l, Cstad, ENSMUSG00000075416, Ntmt1, Tor1b, Usp20, Gpr107, D330023K18Rik, Ass1, Prdm12, ENSMUSG00000085224, Gm13442, ENSMUSG00000090157, Plpp7, Pomt1, ENSMUSG00000086216, Uck1, Golga2, Swi5, Ciz1, Bbln,
Slc25a25, St6galnac4, Eng, Fpgs, Cdk9, Mir2861, Mir3960, Sh2d3c, Tor2a, Niban2, Gm13523, ENSMUSG00000085087, Angptl2, Ralgps1, ENSMUSG00000085742, Zbtb43, ENSMUSG00000086939, Nron, Mvb12b, Pbx3, Mapkap1, Hspa5, Fbxw2, Traf1, Gsn,
Ggta1, Gm43761, Dab2ip, Morn5, Ndufa8, Lhx6, Or5c1, Gpr21, Gm13556, Dennd1a, ENSMUSG00000084124, Nr6a1, ENSMUSG00000085201, Gm13474, Scai, Qtman, Zeb2, Zeb2os, ENSMUSG00000098566, ENSMUSG00000098367, ENSMUSG00000098320, Orc4, Mbd5, Epc2, Lypd6,
Gm28639, Neb, Arl5a, A430018G15Rik, ENSMUSG00000025201, Stam2, Rprm, Galnt13, Pkp4, Ccdc148, Tanc1, Gm13574, ENSMUSG00000086603, Pla2r1, Fign, Grb14, Cobll1, ENSMUSG00000086881, Gm13592, Scn2a, Klhl41, Fastkd1, Phospho2, Cfap210, Ssb,
Ubr3, Mettl8, Hat1, Dlx2, Itga6, Ola1, Wipf1, Chrna1, Chn1os1, Lnpk, ENSMUSG00000087205, ENSMUSG00000052371, Mir10b, Gm28230, Hoxd4, Hoxd3, ENSMUSG00000089015, Nfe2l2, E030042O20Rik, Ift70b, Rbm45, Prkra, Ttn, Ccdc141, Sestd1,
Cwc22, Itprid2, Pde1a, Dnajc10, ENSMUSG00000084107, Gm13684, Fam171b, Tfpi, Selenoh, Clp1, Ypel4, Slc43a3, Ptprj, Fnbp4, Mtch2, Rapsn, Psmc3, Gm13778, Slc39a13, Madd, Ckap5, Arhgap1, Harbi1, Atg13, Gm9821,
Mir6999, Dgkz, Phf21a, Pex16, Frey1, Mapk8ip1, 4631405J19Rik, Tspan18, Gm13807, Gm13889, Alkbh3os1, Alkbh3, Lrrc4c, Traf6, Gm13905, ENSMUSG00000085417, ENSMUSG00000085110, Ldlrad3, ENSMUSG00000065683, Ehf, Cat, Abtb2, Nat10, Caprin1, Lmo2,
Gm10799, A930018P22Rik, Hipk3, Tcp11l1, Prrg4, Rcn1, Elp4, Immp1l, Kcna4, Bdnf, Fibin, Ano3, Lpcat4, Slc12a6, ENSMUSG00000096764, Katnbl1, Emc7, Gm22676, Ryr3, Fmn1, Scg5, Arhgap11a, Cdin1, Gm13977, G630016G05Rik,
ENSMUSG00000086328, ENSMUSG00000086462, Mir674, Gm13986, ENSMUSG00000093368, Gpr176, ENSMUSG00000084028, Bmf, Bub1b, Pak6, Ccdc9b, Disp2, Rpusd2, Rmdn3, Dnajc17, Zfyve19, Ppp1r14d, Chac1, ENSMUSG00000082369, Oip5os1, Nusap1, Oip5, Mapkbp1, Vps39, Tmem87a,
Ganc, Zfp106, Cdan1, Ubr1, Epb42, Tgm5, Mapda, Lcmt2, Trp53bp1, Map1a, Gm14978, Pdia3, Catsper2, Serf2, Hypk, Mfap1b, Wdr76, Mfap1a, Spg11, Duoxa2, Duox2, Sema6d, ENSMUSG00000087056, Ctxn2, Fbn1,
Galk2, Fgf7, Hdc, Usp8, Ciao1, Tmem127, Astl, Gm52974, Acoxl, ENSMUSG00000093203, Bcl2l11, Gm14009, Morrbid, Gm29010, Mertk, Gm14011, Tmem87b, Chchd5, Slc20a1, Gm56350, Il1bos, Nop56, Snord110, Vps16, Pced1a,
Lzts3, Dnaaf9, Adam33, Adissp, Cenpb, Spef1, Cdc25b, Ap5s1, Rnf24, Smox, 5330413P13Rik, Cds2, Gpcpd1, Shld1, Tmx4, ENSMUSG00000085709, Mkks, Slx4ip, Gm56450, Btbd3, Tasp1, Ndufaf5, Esf1, Macrod2, Flrt3,
Kif16b, Kif16bos, Gm11673, Rrbp1, Gm5535, Kat14, Pet117, Smim26, Slc24a3, Gm14092, Gm11763, ENSMUSG00000001768, Crnkl1, Cfap61, A930019D19Rik, Kiz, Gzf1, Napb, Zfp120, Apmap, Pygb, Gins1, Ninl, Fkbp1a, ENSMUSG00000087433,
Gm14153, Angpt4, Mir1953, Fam110a, Srxn1, Tbc1d20, Sox12, ENSMUSG00000084935, H13, Id1, Mylk2, Foxs1, Dusp15, Pdrg1, ENSMUSG00000089499, Plagl2, Pofut1, Kif3b, Nol4l, Commd7, Mapre1, Bpifa3, ENSMUSG00000083732, E2f1, Zfp341,
ENSMUSG00000097602, Gm14216, Ahcy, ENSMUSG00000109877, Pigu, Trp53inp2, Gss, ENSMUSG00000085010, Edem2, Procr, Gm37274, Nfs1, Romo1, Cnbd2, Scand1, Aar2, Dlgap4, 4930405A21Rik, Tgif2, 5730471H19Rik, Gm37790, Ndrg3, Samhd1, Manbal, ENSMUSG00000077990,
Tti1, Rprd1b, 2010009K17Rik, Gm23925, Ralgapb, Dhx35, Gm14221, ENSMUSG00000081854, Zhx3, Lpin3, Sgk2, Mybl2, Gdap1l1, Fitm2, ENSMUSG00000053353, Pkig, Ywhab, Tomm34, Stk4, Rbpjl, Sdc4, Dbndd2, Pigt, Ube2c, ENSMUSG00000086453,
Tnnc2, Acot8, Zswim3, Zswim1, Ctsa, Neurl2, Pcif1, Zfp335, Zfp335os, Slc35h1, Elmo2, Slc2a10, Zmynd8, ENSMUSG00000085274, ENSMUSG00000085618, ENSMUSG00000088926, Gm14268, Gm23201, ENSMUSG00000077698, ENSMUSG00000083436, Slc9a8, Snai1, Gm11476, Gm11475, Ube2v1,
ENSMUSG00000085914, Gm20431, Peds1, Cebpb, Gm14321, Ptpn1, Ripor3, Gm14236, Pfdn4, Gm16796, Mc3r, Mims2, Gcnt7, Rbm38, Gm20490, Zbp1, Rab22a, Ppp4r1l-ps, Stx16, Ctsz, Gm14326, Zfp971, Sycp2, Ppp1r3d, Fam217b,
Taf4, 4921531C22Rik, Mtg2, Gm17180, Hrh3, Osbpl2, Slc17a9, Ythdf1, Nkain4, Gm14341, Fndc11, Zgpat, Arfrp1, Lime1, Zbtb46, Tpd52l2, Uckl1, Hey1, Mrps28, Tpd52, Zbtb10, Gm38001, Pag1, Fabp5, Gm37421,
Lrrcc1, Ca3, Ythdf3, Gm42944, Mtfr1, Pde7a, ENSMUSG00000082766, ENSMUSG00000048106, Cp, Gyg1, Tbl1xr1, Ect2, 1700125G22Rik, Nceh1, Pld1, Actrt3, Mynn, Skil, Zmat3, Gm37592, Anxa5, 1810062G17Rik, Mir7009, Bltp1, Gm12532,
Cetn4, Bbs12, Gm43439, ENSMUSG00000054779, Gm12564, Hspa4l, Abhd18, 6430590A07Rik, Larp1b, Pgrmc2, Jade1, Pcdh10, 2610316D01Rik, Pcdh18, Noct, Elf2, 4930577N17Rik, Naa15, Rab33b, Gm38160, Setd7, Mgst2, Gm37465, ENSMUSG00000104339, Maml3,
Gm30074, Lhfpl6, Gm42901, Ufm1, Exosc8, Alg5, Rfxap, Gm25132, ENSMUSG00000105302, Gm42608, Gm43548, Gm42842, Nbea, Tm4sf1, Wwtr1, Commd2, Rnf13, Pfn2, Erich6, Siah2, 4930593A02Rik, Mbnl1, Gm37488, B430305J03Rik, Gm34240,
Slc33a1, Gm26850, Mir8120, Lxn, Gm10292, Schip1, ENSMUSG00000102677, Gm35584, Ppm1l, B3galnt1, Gm17895, Bche, Platr10, Golim4, Gm37256, Gm18428, Gm24150, ENSMUSG00000103564, Etfdh, 4930579G24Rik, ENSMUSG00000102191, Gm16000, Ctso, Tmem131l, Trim2,
ENSMUSG00000074513, Fbxw7, Fhip1a, Glt28d2, Gm37240, ENSMUSG00000106508, Sh3d19, Snord73b, Gm37025, Arhgef11, ENSMUSG00000093230, Iqgap3, 1700113A16Rik, ENSMUSG00000096792, Bglap2, Lmna, Ubqln4, Lamtor2, Arhgef2, ENSMUSG00000093390, Rxfp4, Rit1, Fdps, ENSMUSG00000105204, Thbs3,
Krtcap2, Trim46, Adam15, Shc1, Pbxip1, Adar, Ube2q1, 4632404H12Rik, Gm55835, Atp8b2, Hax1, Gm19710, Ltap1, Ubap2l, Gm53012, Tpm3, Rab13, Rps27, Jtb, Gatad2b, ENSMUSG00000105350, Slc27a3, Ints3, Npr1, Chtop,
Gm23464, S100a2, S100a3, S100a4, S100a5, ENSMUSG00000105919, Sprr1a, S100a11, Them4, ENSMUSG00000105708, Tdrkh, ENSMUSG00000097515, Gm42463, Gm42464, Mrpl9, Oaz3, Snx27, ENSMUSG00000105522, Pi4kb, ENSMUSG00000084846, Gm15265, Psmd4, Tmod4, Sema6c, Gabpb2,
Gm16740, Mindy1, Anxa9, Cers2, ENSMUSG00000093424, Arnt, Golph3l, Gm42671, Tars2, Rprd2, Prpf3, Gm26594, BC028528, Vps45, H2bc21, H2ac20, ENSMUSG00000106431, H4c14, Gm38227, Gm42743, H3c13, Gm20628, H2bc18, Hjv, Txnip,
Polr3gl, Lix1l, Pias3, Gphr, Gja5, ENSMUSG00000105245, Pde4dip, Phgdh, 4930406D18Rik, Gm12485, Gm43463, Man1a2, Ttf2, Gm43465, Ptgfrn, Atp1a1, Mab21l3, Ampd1, Bcas2, Trim33, Rsbn1, Magi3, ENSMUSG00000104973, Lrig2, ENSMUSG00000105659,
ENSMUSG00000084653, Rhoc, St7l, Capza1, Inka2, Gm43331, Rap1a, ENSMUSG00000074344, Dennd2d, Dram2, Cept1, Lrif1, A630076J17Rik, Rbm15, Csf1, Gstm5, 4933431E20Rik, Gm43746, Gstm1, Ampd2, Gm12524, Amigo1, Tmem167b, Wdr47, Clcc1,
Prmt6, Dph5, A930005H10Rik, Gm43109, Vcam1, Gpr88, Cdc14a, Rtca, Dbt, Agl, Snx7, Cnn3, A530020G20Rik, Gm43607, Gclm, ENSMUSG00000057359, Mir760, ENSMUSG00000105057, Bcar3, Usp53, Sec24d, Mettl14, Snora24, ENSMUSG00000104960, Arsj,
Gm43010, Gm42970, Ank2, Gm43653, Ap1ar, Gm28543, Gm43072, Gar1, Mcub, Rpl34, Gm42997, Lef1, Lef1os1, Cyp2u1, ENSMUSG00000097761, Ube2d3, 4930539J05Rik, Manba, Nfkb1, Ppp3ca, Lamtor3, Gm43689, Dapp1, Gm5105, Mttp,
Trmt10a, Gm16559, Eif4e, Mir1956, Rap1gds1, Gm32693, Gbp3, Lmo4, Selenof, Hs2st1, Znhit6, Ddah1, Syde2, Dnai3, Ssx2ip, Prkacb, Ttll7, Gm37803, Adgrl2, Gm43573, Ptgfr, Gm43618, Dnajb4, Nexn, Rabggtb,
ENSMUSG00000065463, Gm43400, Gm26456, Gm37482, 1810013D15Rik, Cth, Ankrd13c, Lyn, Plag1, Chchd7, Chd7, Asph, Cfap418, Plekhf2, Trp53inp1, Ints8, Fsbp, ENSMUSG00000080663, Triqk, Tmem64, Ripk2, Parail, Cngb3, Rmdn1, ENSMUSG00000086017,
Nkain3, Fbxl4, Gm24607, Gm11915, Bach2, Rragd, Zfp292, C9orf72, ENSMUSG00000084828, Aco1, ENSMUSG00000082008, Dnaja1, Mir207, Smu1, ENSMUSG00000095871, Nfx1, Ubap2, Myorg, Fam219a, Dnai1, Dnajb5, Vcp, Pigo, Atosb, Unc13b,
Rusc2, Tesk1, Tpm2, Hint2, Or13c7b, Glipr2, Ccin, Gne, Zbtb5, Dcaf10, Slc25a51, Gm12411, Gm829, Ncbp1, Tstd2, Xpa, Nans, Coro2a, Nr4a3, Stx17, Ctnnal1, ENSMUSG00000099002, Gm25053, Ptpn3, Musk,
Ecpas, Zkscan16, Ptgr1, Dnajc25, Gng10, Snx30, ENSMUSG00000073843, Zfp37, Slc31a2, Rgs3, Gm11209, ENSMUSG00000085223, ENSMUSG00000086139, Akna, Whrn, Tnc, Tlr4, ENSMUSG00000088367, Megf9, Gm11228, Tle1, C630043F03Rik, Kdm4c, ENSMUSG00000085482, Dmac1,
Gm12914, ENSMUSG00000084595, Gm11268, Zdhhc21, Cer1, Ttc39b, Snapc3, Psip1, Gm12421, ENSMUSG00000086413, Cntln, Rraga, Plin2, Mir491, Gm13273, Gm49890, Gm49891, Elavl2, Tusc1, Caap1, Junos, ENSMUSG00000085835, ENSMUSG00000048747, 0610025J13Rik, Patj,
Usp1, Atg4c, 0610043K17Rik, Sgip1, Mier1, Gm37253, Acot11, Gm12746, Gm12802, Czib, Scp2, Gpx7, Cc2d1b, Gm12743, Btf3l4, Rab3b, Mir761, Osbpl9, Rnf11, ENSMUSG00000082771, 9630013D21Rik, Cdkn2c, Spata6, Foxd2, Foxd2os,
Cmpk1, Gm24045, Pdzk1ip1, Atpaf1, Mob3c, Nsun4, Rad54l, Mast2, Ipp, Tesk2, ENSMUSG00000098491, Hpdl, Urod, Hectd3, Btbd19, Plk3, Eri3, Gm17114, Ipo13, Kdm4a, Elovl1, Mir1957a, Gm12898, Foxj3, Frg2f1,
Hivep3, Scmh1, Ctps1, Nfyc, Exo5, Zfp69, Gm12890, Cap1, Mycl, Trit1, Ppie, Bmp8a, Macf1, Ndufs5, Mycbp, Rragc, Gm12905, Pou3f1, ENSMUSG00000098760, Sf3a3, Mtf1, Yrdc, 1110065P20Rik, Zc3h12a, Adprs,
Ago3, AU040320, Ncdn, Zmym4, Gm12958, A3galt2, Gm12968, Trim62, Azin2, Fndc5, Tmem234, Eif3i, Iqcc, Txlna, Tmem39b, Khdrbs1, Col16a1, ENSMUSG00000085517, Pef1, Serinc2, Zcchc17, Snrnp40, Nkain1, Pum1, Srsf4,
ENSMUSG00000077323, Gm28872, Snora44, ENSMUSG00000064949, Snora16a, ENSMUSG00000080615, ENSMUSG00000105911, Rcc1, Gm12999, Eya3, Xkr8, ENSMUSG00000081647, Ppp1r8, Stx12, Gm13033, Wasf2, Mir7017, Sytl1, Wdtc1, Tent5b, Zdhhc18, Hmgn2, Sh3bgrl3, Zfp593os, Aunip,
Mtfr1l, Man1c1, Ldlrap1, Clic4, Pnrc2, Hmgcl, Id3, 1700037C06Rik, Gm13001, 1700013G24Rik, Rap1gap, Rap1gapos, Ece1, Pink1, ENSMUSG00000098364, Otud3, Capzb, Aldh4a1, Gm13031, ENSMUSG00000103366, Clcnka, ENSMUSG00000086061, Fblim1, Slc25a34, Plekhm2,
Casp9, Mir7021, Pdpn, Dhrs3, Vps13d, Tnfrsf1b, Zfp984, Gm20707, Nppa, Agtrap, Mad2l2, Ubiad1, Tardbp, Ciroz, Mir5616, Slc25a33, Gm13070, Spsb1, H6pd, Tnfrsf9, Gm23405, Klhl21, Gm9768, Nol9, Tas1r1
